# mmu-miR-96

Organism: Mus musculus
Source: miRecords validated targets

Validated targets (6):
- Aqp5 (aquaporin 5): PMID 19363478
- Celsr2 (cadherin, EGF LAG seven-pass G-type receptor 2): PMID 19363478
- Myrip (myosin VIIA and Rab interacting protein): PMID 19363478
- Nr3c1 (nuclear receptor subfamily 3, group C, member 1): PMID 22128032
- Odf2 (outer dense fiber of sperm tails 2): PMID 19363478
- Ryk (receptor-like tyrosine kinase): PMID 19363478
